GO term: calcium-activated cation channel activity
Species: Candida parapsilosis CDC317
Database: Gene Ontology annotations
Description: Enables the transmembrane transfer of an inorganic cation by a channel that opens when a calcium cation has been bound by the channel complex or one of its constituent parts.
Identifier: GO:0005227
Synonyms: calcium activated cation channel activity
Parent terms: is a monoatomic ion-gated channel activity; is a ligand-gated monoatomic cation channel activity
Aspect: molecular function
Evidence codes: IEA electronic annotation

Genes annotated directly: enables, IEA (4):
CPAR2_803810 CPAR2_803500 SPO75 PHM7
